Drugs and their targets in the Therapeutic Target Database (DSigDB)
Organism: Homo sapiens

CHEMBL129257: inhibitor of HRH3
CHEMBL60716: inhibitor of HRH3
CHEMBL404532: inhibitor of HRH3
460748-71-4: antagonist of HRH3; drug s of HRH3
CIPRALISANT: ligand of HRH3; drug s of HRH3
CHEMBL14811: inhibitor of HRH3
CHEMBL273002: inhibitor of HRH3
Verongamine: inhibitor of HRH3
CHEMBL408617: inhibitor of HRH3
CHEMBL369714: inhibitor of HRH3
CHEMBL404375: inhibitor of HRH3
CHEMBL273004: inhibitor of HRH3
CHEMBL360253: inhibitor of HRH3
CHEMBL476465: inhibitor of HRH3
CHEMBL270410: inhibitor of HRH3
CHEMBL460309: inhibitor of HRH3
CHEMBL276798: inhibitor of HRH3
CHEMBL1098229: inhibitor of HRH3
CHEMBL271899: inhibitor of HRH3
CHEMBL59389: inhibitor of HRH3
CHEMBL429740: inhibitor of HRH3
CHEMBL289855: antagonist of HRH3; inhibitor of HRH3
CHEMBL1257934: inhibitor of HRH3
4-[2-(pyrrolidin-1-yl)ethyl]pyridine: inhibitor of HRH3
2-(ethoxycarbonyl)-1H-indole-5-carboxylic acid: inhibitor of HRH3
CHEMBL1257584: inhibitor of HRH3
GSK-189254: antagonist of HRH3; inhibitor of HRH3
CHEMBL510654: inhibitor of HRH3
CHEMBL3092650: antagonist of HRH3; drug s of HRH3
CHEMBL272140: inhibitor of HRH3
CHEMBL178608: inhibitor of HRH3
conessine: inhibitor of HRH3, ADRA2C
CHEMBL1767168: antagonist of HRH3, HRH1; multitarget of HRH3, HRH1; drug s of HRH3, HRH1
Galnon trifluoroacetate salt: antagonist of HRH3, HRH1; multitarget of HRH3, HRH1; drug s of HRH3, HRH1
CHEMBL129660: inhibitor of HRH3, HRH4
JNJ 7777120: inhibitor of HRH3, HRH4
(R)-alpha-Methylhistamine: agonist of HRH3, HRH4; inhibitor of HRH3, HRH4
CHEMBL1080089: inhibitor of HRH3, HRH4
Thioperamide: antagonist of HRH3, HRH4
imetit: agonist of HRH3, HRH4
